Alzheimer's disease (part 1 of 2)
Xenopus tropicalis, Alliance of Genome Resources disease annotations

A tauopathy that is characterized by memory lapses, confusion, emotional instability and progressive loss of mental ability and results in progressive memory loss, impaired thinking, disorientation, and changes in personality and mood starting and leads in advanced cases to a profound decline in cognitive and physical functioning and is marked histologically by the degeneration of brain neurons especially in the cerebral cortex and by the presence of neurofibrillary tangles and plaques containing beta-amyloid.

Identifier: DOID:10652
Synonyms: acute confusional senile dementia; AD; Alzheimer dementia (AD); Alzheimer disease; Alzheimer Sclerosis; Alzheimers dementia
Parent terms: is a dementia; is a tauopathy
Child terms with annotated genes: Alzheimer's disease 1 (9); Alzheimer's disease 2 (1); Alzheimer's disease 4 (2); Alzheimer's disease 3 (4); Alzheimer's disease 17 (1); Alzheimer's disease 18 (2)
Evidence codes: IEA electronic annotation

Associated genes (453):
- a2m: implicated via orthology, IEA based on A2M (Hsa)
- a2mb: implicated via orthology, IEA based on A2M (Hsa)
- abat: implicated via orthology, IEA based on ABAT (Hsa)
- abca1: implicated via orthology, IEA based on ABCA1 (Hsa)
- acadvl: marker via orthology, IEA based on ACADVL (Hsa)
- ace: implicated via orthology, IEA based on Ace (Rno)
- ache: implicated via orthology, IEA based on ACHE (Hsa)
- adam10: marker via orthology, IEA based on Adam10 (Rno)
- adam17: implicated via orthology, IEA based on ADAM17 (Hsa) | marker via orthology, IEA based on Adam17 (Rno)
- adam9: marker via orthology, IEA based on Adam9 (Rno)
- adipoq (adiponectin, C1Q and collagen domain containing): marker via orthology, IEA based on ADIPOQ (Hsa)
- adra1a: implicated via orthology, IEA based on ADRA1A (Hsa)
- agt: marker via orthology, IEA based on AGT (Hsa)
- agtr1: implicated via orthology, IEA based on AGTR1 (Hsa)
- aifm1: marker via orthology, IEA based on AIFM1 (Hsa)
- akr7a2: marker via orthology, IEA based on AKR7A2 (Hsa)
- aldh2: implicated via orthology, IEA based on ALDH2 (Hsa)
- ank1: implicated via orthology, IEA based on Ank2 (Dme)
- ank2: implicated via orthology, IEA based on Ank2 (Dme)
- ank3: implicated via orthology, IEA based on Ank2 (Dme)
- anxa5: marker via orthology, IEA based on ANXA5 (Hsa)
- aoc2: marker via orthology, IEA based on AOC3 (Hsa)
- aoc3: marker via orthology, IEA based on AOC3 (Hsa)
- apba2: implicated via orthology, IEA based on Apba2 (Mmu)
- apbb1: implicated via orthology, IEA based on APBB1 (Hsa)
- apbb2: implicated via orthology, IEA based on APBB2 (Hsa)
- apc: marker via orthology, IEA based on APC (Hsa)
- aplp1: implicated via orthology, IEA based on Appl (Dme), apl-1 (Cel)
- aplp2: implicated via orthology, IEA based on Aplp2 (Rno), Appl (Dme), apl-1 (Cel)
- apoa1: implicated via orthology, IEA based on APOA1 (Hsa)
- apoa4: implicated via orthology, IEA based on APOA4 (Hsa)
- apoc1: implicated via orthology, IEA based on APOC1 (Hsa)
- apoe: implicated via orthology, IEA based on APOE (Hsa) | marker via orthology, IEA based on APOE (Hsa), Apoe (Rno)
- app: implicated via orthology, IEA based on APP (Hsa); IEA based on APP (Hsa), App (Mmu), App (Rno), Appl (Dme), apl-1 (Cel) | marker via orthology, IEA based on APP (Hsa), App (Rno)
- appl1: implicated via orthology, IEA based on APPL1 (Hsa)
- aqp4: marker via orthology, IEA based on AQP4 (Hsa)
- ass1: marker via orthology, IEA based on ASS1 (Hsa)
- atf2: marker via orthology, IEA based on ATF2 (Hsa)
- atm: marker via orthology, IEA based on ATM (Hsa)
- atp5f1a (ATP synthase F1 subunit alpha): marker via orthology, IEA based on Atp5f1a (Rno)
- atp5f1d: marker via orthology, IEA based on ATP5F1D (Hsa)
- atp5mg: marker via orthology, IEA based on ATP5MG (Hsa)
- atp5po: marker via orthology, IEA based on ATP5PO (Hsa)
- atp7a: marker via orthology, IEA based on Atp7a (Rno)
- atr: marker via orthology, IEA based on ATR (Hsa)
- azgp1 (provisional): implicated via orthology, IEA based on HFE (Hsa)
- bace1: implicated via orthology, IEA based on BACE1 (Hsa) | marker via orthology, IEA based on Bace1 (Rno)
- bace2: implicated via orthology, IEA based on BACE2 (Hsa) | marker via orthology, IEA based on BACE2 (Hsa)
- bad (BCL2 associated agonist of cell death): marker via orthology, IEA based on BAD (Hsa)
- baiap2 (BAI1-associated protein 2): marker via orthology, IEA based on BAIAP2 (Hsa)
- bak1: marker via orthology, IEA based on BAK1 (Hsa)
- barhl1: marker via orthology, IEA based on BARHL1 (Hsa)
- bax: marker via orthology, IEA based on BAX (Hsa), Bax (Rno)
- bche: marker via orthology, IEA based on BCHE (Hsa) | implicated via orthology, IEA based on BCHE (Hsa)
- bcl2: marker via orthology, IEA based on BCL2 (Hsa), Bcl2 (Rno) | implicated via orthology, IEA based on Bcl2 (Rno)
- bcl2l1: marker via orthology, IEA based on BCL2L1 (Hsa)
- bcl2l2: marker via orthology, IEA based on BCL2L2 (Hsa), Bcl2l2 (Rno)
- bdnf: marker via orthology, IEA based on BDNF (Hsa), Bdnf (Rno) | implicated via orthology, IEA based on BDNF (Hsa)
- becn1: marker via orthology, IEA based on BECN1 (Hsa)
- bptf: marker via orthology, IEA based on BPTF (Hsa)
- brip1: marker via orthology, IEA based on BRIP1 (Hsa)
- c2: implicated via orthology, IEA based on C2 (Hsa)
- c3: implicated via orthology, IEA based on C3 (Hsa)
- c5ar1: marker via orthology, IEA based on C5AR1 (Hsa)
- calm1: marker via orthology, IEA based on CALM1 (Hsa)
- calm2: marker via orthology, IEA based on CALM1 (Hsa)
- camk2a: marker via orthology, IEA based on CAMK2A (Hsa)
- capn1: marker via orthology, IEA based on CAPN1 (Hsa)
- capn2: marker via orthology, IEA based on CAPN2 (Hsa)
- casp1 (caspase 1): marker via orthology, IEA based on CASP1 (Hsa), CASP5 (Hsa), Casp12 (Rno)
- casp10: marker via orthology, IEA based on Casp8 (Rno)
- casp2: marker via orthology, IEA based on CASP2 (Hsa)
- casp3.2: marker via orthology, IEA based on CASP3 (Hsa), Casp3 (Rno)
- casp6: marker via orthology, IEA based on CASP6 (Hsa)
- casp7: implicated via orthology, IEA based on CASP7 (Hsa)
- casp8: marker via orthology, IEA based on CASP8 (Hsa), Casp8 (Rno)
- casp9: marker via orthology, IEA based on CASP9 (Hsa), Casp9 (Rno)
- cast: marker via orthology, IEA based on CAST (Hsa)
- cav1: implicated via orthology, IEA based on Cav1 (Mmu)
- ccl5: marker via orthology, IEA based on CCL5 (Hsa)
- ccng1: marker via orthology, IEA based on CCNG1 (Hsa)
- ccr2 (chemokine (C-C motif) receptor 2): implicated via orthology, IEA based on Ccr5 (Rno) | marker via orthology, IEA based on CCR5 (Hsa); IEA based on CCR1 (Hsa)
- cd36: marker via orthology, IEA based on CD36 (Hsa)
- cd36l: marker via orthology, IEA based on CD36 (Hsa)
- cd40lg: marker via orthology, IEA based on CD40LG (Hsa)
- cdc42: marker via orthology, IEA based on CDC42 (Hsa)
- cdk5: implicated via orthology, IEA based on CDK5 (Hsa) | marker via orthology, IEA based on Cdk5 (Rno)
- cdk5r1: implicated via orthology, IEA based on CDK5R1 (Hsa)
- cdk7: marker via orthology, IEA based on CDK7 (Hsa)
- cebpa (CCAAT enhancer binding protein alpha): marker via orthology, IEA based on CEBPA (Hsa)
- cebpb: marker via orthology, IEA based on CEBPB (Hsa)
- cftr: marker via orthology, IEA based on CFTR (Hsa)
- chat: marker via orthology, IEA based on Chat (Rno) | implicated via orthology, IEA based on CHAT (Hsa)
- chrna4: marker via orthology, IEA based on CHRNA4 (Hsa)
- chrna7: marker via orthology, IEA based on CHRNA7 (Hsa)
- cib1: marker via orthology, IEA based on Cib1 (Rno)
- clock: implicated via orthology, IEA based on CLOCK (Hsa)
- clu: marker via orthology, IEA based on CLU (Hsa)
- cox7c: marker via orthology, IEA based on COX7C (Hsa)
- crh: marker via orthology, IEA based on CRH (Hsa)
- crh.2: marker via orthology, IEA based on CRH (Hsa)
- csnk1a1: marker via orthology, IEA based on CSNK1A1 (Hsa)
- csnk1d: marker via orthology, IEA based on CSNK1D (Hsa) | implicated via orthology, IEA based on HRR25 (Sce)
- csnk1e: implicated via orthology, IEA based on HRR25 (Sce) | marker via orthology, IEA based on CSNK1E (Hsa)
- cst8: marker via orthology, IEA based on CST3 (Hsa)
- ctnnb1 (catenin beta 1): marker via orthology, IEA based on CTNNB1 (Hsa), Ctnnb1 (Rno)
- ctsd: implicated via orthology, IEA based on CTSD (Hsa)
- ctse: implicated via orthology, IEA based on Bace (Dme)
- ctss: marker via orthology, IEA based on CTSS (Hsa)
- cyp19a1: implicated via orthology, IEA based on CYP19A1 (Hsa)
- cyp46a1: implicated via orthology, IEA based on CYP46A1 (Hsa)
- cyp46a1.2: implicated via orthology, IEA based on CYP46A1 (Hsa)
- cyp46a1.3: implicated via orthology, IEA based on CYP46A1 (Hsa)
- cyp46a1.4: implicated via orthology, IEA based on CYP46A1 (Hsa)
- cyp51a1: implicated via orthology, IEA based on ERG11 (Sce)
- dbn1: marker via orthology, IEA based on DBN1 (Hsa)
- dlg4: marker via orthology, IEA based on DLG4 (Hsa)
- dlst: implicated via orthology, IEA based on DLST (Hsa)
- dnaja1: implicated via orthology, IEA based on YDJ1 (Sce)
- dnaja2: implicated via orthology, IEA based on YDJ1 (Sce)
- dnaja4: implicated via orthology, IEA based on YDJ1 (Sce)
- dnaja4.2 (DnaJ (Hsp40) homolog, subfamily A, member 4, gene 2): implicated via orthology, IEA based on YDJ1 (Sce)
- dnm1: marker via orthology, IEA based on DNM1 (Hsa), Dnm1 (Rno)
- dnm1l: marker via orthology, IEA based on DNM1L (Hsa)
- drd1: marker via orthology, IEA based on DRD1 (Hsa)
- drd2: marker via orthology, IEA based on DRD2 (Hsa)
- drd4: marker via orthology, IEA based on DRD4 (Hsa)
- drd5: marker via orthology, IEA based on DRD5 (Hsa)
- e2f1 (E2F transcription factor 1): marker via orthology, IEA based on E2F1 (Hsa)
- ece1 (endothelin converting enzyme 1): implicated via orthology, IEA based on ECE1 (Hsa)
- eef1a2: marker via orthology, IEA based on EEF1A2 (Hsa)
- eef2: marker via orthology, IEA based on EEF2 (Hsa)
- eef2.2: marker via orthology, IEA based on EEF2 (Hsa)
- eef2k: marker via orthology, IEA based on EEF2K (Hsa)
- egf: marker via orthology, IEA based on EGF (Hsa)
- egr1: marker via orthology, IEA based on EGR1 (Hsa)
- eif2ak2: implicated via orthology, IEA based on EIF2AK2 (Hsa)
- eif2s1: implicated via orthology, IEA based on EIF2S1 (Hsa) | marker via orthology, IEA based on EIF2S1 (Hsa)
- elk1 (ELK1, member of ETS oncogene family): marker via orthology, IEA based on ELK1 (Hsa)
- eno1: implicated via orthology, IEA based on ENO1 (Hsa)
- ep300: marker via orthology, IEA based on EP300 (Hsa)
- epha4: marker via orthology, IEA based on EPHA4 (Hsa)
- ephx1: marker via orthology, IEA based on EPHX1 (Hsa)
- epo: implicated via orthology, IEA based on EPO (Hsa)
- epor: marker via orthology, IEA based on EPOR (Hsa)
- ercc2: marker via orthology, IEA based on ERCC2 (Hsa)
- ercc3: marker via orthology, IEA based on ERCC3 (Hsa)
- esr1: implicated via orthology, IEA based on ESR1 (Hsa)
- esr2: marker via orthology, IEA based on ESR2 (Hsa) | implicated via orthology, IEA based on ESR2 (Hsa)
- fabp3 (fatty acid binding protein 3): marker via orthology, IEA based on FABP3 (Hsa)
- fadd (Fas associated via death domain): marker via orthology, IEA based on FADD (Hsa)
- fas: marker via orthology, IEA based on FAS (Hsa)
- fgf1: marker via orthology, IEA based on FGF1 (Hsa)
- fgfr1 (fibroblast growth factor receptor 1): marker via orthology, IEA based on FGFR1 (Hsa)
- fis1: marker via orthology, IEA based on FIS1 (Hsa)
- foxo3 (forkhead box O3): marker via orthology, IEA based on FOXO3 (Hsa)
- fxyd6: marker via orthology, IEA based on FXYD6 (Hsa)
- fyn: marker via orthology, IEA based on FYN (Hsa)
- gapdh: marker via orthology, IEA based on GAPDH (Hsa) | implicated via orthology, IEA based on GAPDH (Hsa); IEA based on GAPDH (Hsa), Gapdh (Rno)
- gcg: implicated via orthology, IEA based on GCG (Hsa)
- gdnf: marker via orthology, IEA based on GDNF (Hsa)
- glud1: marker via orthology, IEA based on GLUD1 (Hsa)
- grin1: marker via orthology, IEA based on GRIN1 (Hsa)
- grin2a: marker via orthology, IEA based on GRIN2A (Hsa)
- grin2b: implicated via orthology, IEA based on GRIN2B (Hsa)
- grn: implicated via orthology, IEA based on GRN (Hsa)
- gsk3a: implicated via orthology, IEA based on sgg (Dme)
- gsk3b: implicated via orthology, IEA based on GSK3B (Hsa), Gsk3b (Rno), sgg (Dme)
- gsr: marker via orthology, IEA based on GSR (Hsa), Gsr (Rno)
- gss: implicated via orthology, IEA based on GSS (Hsa)
- gstm1: marker via orthology, IEA based on GSTM3 (Hsa)
- gsto1: implicated via orthology, IEA based on GSTO2 (Hsa)
- gsto2: implicated via orthology, IEA based on GSTO1 (Hsa)
- gstt1: implicated via orthology, IEA based on GSTT1 (Hsa)
- gucy1b1 (guanylate cyclase 1 soluble subunit beta 1): marker via orthology, IEA based on GUCY1B1 (Hsa)
- hadha: marker via orthology, IEA based on HADHA (Hsa)
- hadhb: marker via orthology, IEA based on HADHB (Hsa)
- hba1: marker via orthology, IEA based on Hba-a1 (Rno)
- hif1a: marker via orthology, IEA based on HIF1A (Hsa)
- hivep1: implicated via orthology, IEA based on sma-9 (Cel)
- hivep2: implicated via orthology, IEA based on sma-9 (Cel)
- hmgcr: implicated via orthology, IEA based on HMGCR (Hsa)
- hmox1 (heme oxygenase 1): implicated via orthology, IEA based on HMOX1 (Hsa)
- hnrnpa1: marker via orthology, IEA based on HNRNPA1 (Hsa)
- hnrnpa2b1: marker via orthology, IEA based on HNRNPA2B1 (Hsa)
- hras: marker via orthology, IEA based on HRAS (Hsa)
- hsd17b10: marker via orthology, IEA based on HSD17B10 (Hsa)
- hsd17b3: marker via orthology, IEA based on HSD17B3 (Hsa)
- hsf1: marker via orthology, IEA based on Hsf1 (Rno)
- hsp70: implicated via orthology, IEA based on HSPA1A (Hsa); IEA based on HSPA1B (Hsa)
- hsp90aa1: marker via orthology, IEA based on HSP90AA1 (Hsa)
- hspa1b: implicated via orthology, IEA based on HSPA1A (Hsa); IEA based on HSPA1B (Hsa)
- hspa1l: implicated via orthology, IEA based on HSPA1B (Hsa); IEA based on HSPA1A (Hsa)
- hspa9: marker via orthology, IEA based on HSPA9 (Hsa)
- hspb1: marker via orthology, IEA based on Hspb1 (Rno)
- hspd1: marker via orthology, IEA based on HSPD1 (Hsa) | implicated via orthology, IEA based on Hspd1 (Rno)
- htr1a: marker via orthology, IEA based on HTR1A (Hsa)
- htr2a: implicated via orthology, IEA based on Htr2a (Rno)
- htr6: implicated via orthology, IEA based on HTR6 (Hsa)
- htra2: marker via orthology, IEA based on HTRA2 (Hsa)
- ide: marker via orthology, IEA based on IDE (Hsa), Ide (Rno) | implicated via orthology, IEA based on Ide (Rno)
- igf1 (insulin like growth factor 1): marker via orthology, IEA based on IGF1 (Hsa) | implicated via orthology, IEA based on IGF1 (Hsa)
- igf1r: marker via orthology, IEA based on Igf1r (Rno); IEA based on IGF1R (Hsa)
- igf2: marker via orthology, IEA based on IGF2 (Hsa), Igf2 (Rno)
- igfbp2: marker via orthology, IEA based on IGFBP2 (Hsa)
- ikbkb: marker via orthology, IEA based on Ikbkb (Rno)
- il10: implicated via orthology, IEA based on IL10 (Hsa)
- il1b: marker via orthology, IEA based on IL1B (Hsa); IEA based on Il1b (Rno) | implicated via orthology, IEA based on IL1B (Hsa), Il1b (Rno)
- il6: implicated via orthology, IEA based on Il6 (Rno)
- il6r: implicated via orthology, IEA based on IL6R (Hsa)
- il6st (interleukin 6 cytokine family signal transducer): marker via orthology, IEA based on IL6ST (Hsa)
- ins: marker via orthology, IEA based on Ins1 (Rno), Ins2 (Rno)
- insr: marker via orthology, IEA based on INSR (Hsa), Insr (Rno)
- ireb2: implicated via orthology, IEA based on IREB2 (Hsa)
- irs1: marker via orthology, IEA based on IRS1 (Hsa), Irs1 (Rno) | implicated via orthology, IEA based on IRS1 (Hsa)
- irs2: marker via orthology, IEA based on IRS2 (Hsa)
- itpr1: marker via orthology, IEA based on ITPR1 (Hsa)
- kcnc4: marker via orthology, IEA based on KCNC4 (Hsa)
- kcnd1: implicated via orthology, IEA based on Shal (Dme)
- kcnd2: implicated via orthology, IEA based on Shal (Dme)
- kcnd3: implicated via orthology, IEA based on Shal (Dme)
- kcnma1: implicated via orthology, IEA based on KCNMA1 (Hsa)
- klc1: implicated via orthology, IEA based on KLC1 (Hsa)
- l1cam (L1 cell adhesion molecule): marker via orthology, IEA based on L1CAM (Hsa)
- ldlr: implicated via orthology, IEA based on LDLR (Hsa)
- lep: marker via orthology, IEA based on LEP (Hsa) | implicated via orthology, IEA based on Lep (Rno)
- lipc: implicated via orthology, IEA based on LIPC (Hsa)
- LOC100485189 (trypsin): implicated via orthology, IEA based on KLK6 (Hsa)
- LOC100485347: implicated via orthology, IEA based on KLK6 (Hsa)
- LOC100487533: implicated via orthology, IEA based on KLK6 (Hsa)
- LOC100487834: marker via orthology, IEA based on AQP4 (Hsa)
- LOC100488960: implicated via orthology, IEA based on MT3 (Hsa) | marker via orthology, IEA based on MT3 (Hsa), Mt2 (Rno)
- LOC100490385: implicated via orthology, IEA based on GSTP1 (Hsa)
- LOC100490728: implicated via orthology, IEA based on HFE (Hsa)
